Gene list: abnormality of the nervous system
Species: Homo sapiens
Database: Harmonizome dataset GWASdb SNP-Phenotype Associations
Description: An abnormality of the nervous system. (Human Phenotype Ontology, HP_0000707)
Link: http://jjwanglab.org/gwasdb/gwasdb2/gwasdb2/go_trait/HP:0000707
Set type: phenotype
Association: gene-phenotype associations by manual GWAS curation
Measurement: genetic association by data aggregation from genome-wide association and other genetic association studies

Genes (1637):
HECTD4, ALDH2, CCDC63, CHRNA3, CHRNA5, HYKK, SGCD, CHRNB4, IREB2, FTO, TF, PSMA4, ADAMTS7, DISC1, BRAP, HFE, SRPRB, MYL2, ADH1B, RAB6B, MYLK, OAS3, CUX2, CYP1A1, FLT1,
ADD1, CCDC14, LOC646938, JPH1, TMEM106B, LPP, PARP2, MORF4L1, ATP2A1, SH2B1, MEIOC, FLJ45872, CCDC91, NFAT5, RBFOX1, PGM1, MTCH2, RAB4B, PDE1C, EGLN2, TOPBP1, CHRNB3, BDNF, SETD5, SERINC2,
BDNF-AS, SYNPO2, AUTS2, FAM53B, ARHGAP10, UNC79, CDH13, EVL, PKNOX2, DNAH11, VIRMA, LOC146513, SEMA7A, WDR11, SPON1, BBX, MALRD1, RAB3B, BACH2, KCNB2, LINC00158, SRD5A1, SPMIP3, CYP1A2, C15orf32,
CSF2RB, CADM1, NPHP4, SDK1, LAMA3, CTBP2, SLC6A6, STK33, CLSTN2, THSD7B, NCOR2, KIAA0040, GRM3, CRADD, NSG1, ANKFN1, RET, NELL1, CA10, ZHX2, LMO1, KLHL1, NCALD, MBNL2, RAPGEF1,
MYOM1, OR1L6, LYZ, CASC15, MAP3K4, FBXL17, NRXN3, BAZ1B, PLEKHG1, RGS6, CACNA2D3, NSUN2, MALT1, PDZD7, PPCDC, KRT3, SYTL3, CELF2, IYD, TNRC6A, FAF1, TMEM108, HRH1, GALNT13, RIC3,
ARPP21, ANKRD31, PTP4A2, NPC1, NEIL2, TRPM8, FHIT, COL6A4P2, PAX7, COL23A1, HIVEP1, NALCN, FSTL1, FAIM2, LOC283299, PARD3, TJP1, LARGE1, KCNIP1, JHY, CNTNAP2, PTPRN2, MYBL2, CPE, RIMS2,
NEDD4L, CCSER1, CDK1, PPP2R2B, ENPP6, FERMT1, PARD3B, NOX5, ATP2B2, PRAG1, ULK4, RALYL, PCDH9, ZSWIM5, GCOM1, NAA35, CYP2B6, RPH3A, SNRPA, PCNX1, ANKS1A, PLCL1, SGCZ, BHLHE40, CA8,
LINC00578, FAM186A, KCND2, RNF43, TLR1, BCKDHB, HEATR1, SUCLG2, AHR, SEC16B, MYH14, MTR, ADIPOR2, MYO1E, NEGR1, LINC00479, NRDC, RANBP17, ZNF597, SP140L, FCRLA, MUC7, CYP2A6, LOC339568, UCHL5,
SGMS1, SLC67A2, CNTNAP4, CALCR, ST3GAL1, CNTN6, PROX2, NBAS, C1QL2, MB21D2, DNMT3B, PTPRJ, FAT1, NAV2, SCAMP5, ENDOD1, OLFM3, SCN1A, FANCA, CNTLN, CTNNA3, THADA, ZNF93, ADAMTS14, SGCG,
SLC25A48, CABLES1, ATXN2L, FARP1, TRPC5, PARP1, SEMA3E, SHC3, SLC1A2, SLC6A11, GRIA1, MAVS, H3-3A, SELE, EFTUD2, CAMKK1, ACTN1, TRAPPC9, PLCG2, PLBD1, HIP1, ADRA1A, ERAP1, NDST4, SEMA6A,
ESRRG, PTPRE, OPCML, GLIS3, ZNF239, KDM4C, ANO6, ITGA9, KCNN3, NOS1AP, BDKRB2, C9orf72, BPTF, CCDC178, TBC1D22A, MSMB, SCAMP2, PLCXD3, WWOX, DDX5, ADCY3, DCC, CHST11, ABL1, TUB,
CSMD3, ESR1, CSMD2, SLC24A4, AKR1C4, ENPP1, STK32A, MOCOS, KHDRBS3, CNPY1, ALK, KCNJ6, IL36RN, GRID2, RAD52, IGSF11, KCTD8, EXOC5, FNDC3B, SLC26A4, ARID3A, DLST, CYP2B7P, MAPKAP1, ADGRL3,
ADGRD1, LOC400499, CAST, CNGA3, CRACR2A, USP42, CSMD1, METTL5, SELL, EPHB1, USH2A, SMOC1, C4orf50, PPP3CB, PDE10A, SCGB1D4, CEACAM6, MYL12A, CD86, RDH12, SVOPL, TMEM135, NMRK1, UTP11, CCDC191,
DCLRE1A, NOS1, AGPAT5, SYNGR1, DNM3, CYP4F3, FSD1L, LASP1, PRKCH, WIPF3, GPR12, ZNF503-AS1, TMEM63C, TMPRSS3, ACP3, ARAP3, CCDC150, FRMPD2, POU2F3, KCNN2, RYR3, CACNB2, OLFML1, DOK6, PSMD9,
AIFM3, TTN, TUT4, ANXA11, PBX2, SH3GL3, HPSE2, GOLM2, NRXN1, C14orf132, PGM2L1, DCP1B, MYO16, NR3C2, CADPS, FYB1, FLJ46010, LGR6, ARHGAP44, CSK, PHACTR3, PCDH15, MGAM, LOC150935, TNNT2,
SNX29, SSBP3, EHF, SUPT3H, SIMC1, SFMBT2, CEP83, KLHL2, TMEM132C, GRIN2A, NIM1K, FLNB, DSCAM, MIR100HG, C1orf167, TBL1XR1, NTM, DHX29, SEMA5A, MYPN, MSI2, STEAP3, TFB2M, FBXO7, ACTN3,
MAPK10, NPAS3, ATRN, ABTB3, MOB3B, LYPD6B, CPT1A, JAKMIP1, NBEA, ASTN2, KLHL29, CCDC85A, DLGAP2, PLXNA4, PELP1, TPO, LAMC1, TTC39C, TBC1D2B, EHBP1, TOMM40, XYLT1, APBB2, KCNC2, VPS13A,
KRT76, TSHB, NPTXR, NRP2, NEBL, CSTPP1, KCNMA1, VCAM1, ANO1, LPCAT1, CNTNAP5, TM4SF1, TOX3, PRDM12, ASAP1, RPAP2, IL12B, TMEM156, AHSA1, VAT1, SPG11, GALNT2, LUZP2, GMFG, DEF8,
MTREX, TAOK1, KCTD16, GLMN, OR10A6, AGBL1, SLC2A14, ITPR2, NKAIN2, CNTN4, DOCK2, GPC6, SUFU, ATR, LRP8, TFAP2E, SERPINA9, OSBPL6, ZNF224, KIF6, TSHZ2, MICAL2, SYNPR, DOCK8, DOCK9,
TBXAS1, NCAM1, KCNQ5, MINDY4, YLPM1, KRT1, LSP1, DDC, PLEKHA7, LRRTM4, CACNG2, AOAH, PEPD, SNX16, GRIN2B, C1orf146, TMCC2, EVI5, ELOVL5, FHOD3, TAFA5, ENTPD7, ZNF850, UCHL3, AMMECR1,
ENTPD1, PRDM1, LRFN2, TAF11, TRPM7, EFNA5, AKAP6, ZNF623, IFNL1, ZC3H7A, ANO3, ERG, PTK2B, TNXB, DLG2, STK32B, FASTKD1, APBA2, KDR, CREG2, PLA2G4F, DTX1, CYP4F8, TBC1D32, KIAA1191,
CNBD1, CSGALNACT1, GTF2IRD1, MTUS2, PDZD8, AGXT2, TLN2, KCNQ1, DBF4B, KANK1, TPK1, PSAP, MASP1, MACO1, TRPC7, GLRA3, ULK3, FNBP1L, MCPH1, AOX1, PCSK5, SLC37A3, GRM8, SLC8A1, UST,
PLXNC1, RIMBP2, SHANK2, YAF2, RBBP5, DLGAP1, CEMIP, MACROD2, MEIS2, RASGRF2, PLEKHA5, ME3, KIRREL3, SIL1, DPF3, SV2B, RYR2, RARB, RBM20, IRAG2, COLQ, PLCB1, RBM5, KRT80, MMD,
HLA-DPB1, PEX5L, TRIM24, ARHGAP18, ENAH, SIRPG, CBLL1, LINGO2, SKAP1, EBI3, PDZRN4, PHLPP1, SYT6, REEP1, MCC, LOC728730, EGFR, PRKCA, CAMK1D, RNF144A, ZBTB21, OSBPL5, LCLAT1, LOC100422737, UBA6,
ANK3, CSNK1G3, MSRA, GUCA1C, AADAT, RNF217, ADARB2, ZNF592, TRIM9, METTL4, HCN1, LEPROT, CHST3, PMF1, MEGF6, NCAM2, CAT, GPC5, GRB14, IL2RA, TNFAIP8, HABP2, POSTN, CABCOCO1, HECW1,
TEK, CAMTA1, TAF1A, GRB10, TBC1D1, MYRIP, HACD4, PDE4B, STX8, ARID3B, TNN, SLC22A5, RORB, RETREG1, TCF7L1, ADRB2, NTF3, SOBP, KCNIP4, LHFPL6, GDA, IPO9, TMTC4, GAS7, GPR176,
CLIC5, TNIP1, GFAP, CNGB3, CCBE1, CDH23, MUC16, KANSL2, TUBGCP3, APOC1, LOC100505592, IMMP2L, WDR64, FGF12, RAB38, SLC2A13, GABRR2, CCNT1, CARD8, RBM6, SCLY, UBE2F-SCLY, GUCY2D, PECR, CTNNA2,
TXNDC2, ALPK2, CDKAL1, CHD7, ASAP3, CD82, SRFBP1, BMPER, COX5A, PIK3C2B, IGF1R, CACHD1, ZNF284, SLC28A3, ARSG, ASPH, FARS2, TMEM168, AOX2P, ZNF225, CNTN2, RBM47, SLC14A2, CLEC4M, CGNL1,
SAXO1, COX7B2, LOC728755, DIPK1A, TSPAN2, ADAM12, RCAN2, GMDS, SIK3, PLEKHA8P1, IGF1, ZNF532, SOX5, OXR1, SMAD7, GRIN2C, SAMD4B, NAE1, ASB13, FAM219B, LAMA2, P2RY2, TDRD5, SULF1, EFEMP1,
RPL5, NAP1L4, LGALS2, CENPO, PPM1H, SYT9, ANO10, EPHA7, MPI, YJU2, SLC43A2, RNF175, KIAA1217, RABGAP1L, GRIK2, TPST2, INPP4B, USP20, MED25, GABRG3, LOC100506023, VWA3B, FAM135B, UPP1, AK4,
SLC7A8, CREG1, FLJ16171, MASTL, ITIH5, CIMIP1, ZRANB1, CIT, TAFA1, SCARA3, ZNF609, PTPRS, ADAMTS17, FAN1, BTBD16, ST3GAL3, GP6, KCNK13, CARS1, SEZ6L, PPP6R1, CERS3, ADGRE1, LOC100379224, CUTC,
BPIFB4, FAM107B, SERPINA7, MCUB, CDK14, SLC39A10, ADAMTS9, PKD1L2, SYK, LEMD2, CPVL, LINC01121, OR51B5, SHOC2, SYCP1, PTPRK, TXNRD1, RUNX2, PRR5L, ATL2, SYNJ2, NEDD9, NIPA2, CMC1, GALNTL6,
PRKG1, STON2, NTRK2, RRAS2, C5orf24, ZFAND3, DGKI, PRKCQ, EMB, NBEAL1, OFCC1, PPP4R2, ESPNL, RIBC2, ENOX1, WHR1, ST18, TOMM20, C1orf21, PATJ, ARRB2, SACS, SLC9A2, CNOT6L, PODXL,
ZFPM2, SS18L1, POLR1B, TTC27, ETV3L, ARL6IP5, PITRM1, FREM1, COL24A1, HK2, LRP1B, NDFIP1, CSRNP3, ABCG1, LOC100132735, GRK5, TUBB, BIN1, TDRD3, SOX6, ZSWIM4, MSH3, SLC1A1, CWC27, LRRC8C,
SLC9A9, EXOC4, DOCK6, NEK7, MANF, DCAF1, CDH12, RBM15B, CRYL1, FGD5, DEPTOR, MTMR12, SYT8, BAG3, GINS4, ZNRF1, POP1, AK5, UBE2F, HS3ST5, PPARG, UBASH3B, AKAP13, TEX26, TMEM244,
TSPAN9, LRRK1, CDH10, ITGBL1, SPAG16, FDX1, GLP2R, HDAC5, CPNE5, OPA3, GRK4, FRRS1L, LOC339622, A4GALT, SLC9A8, ABCC13, GABBR2, PCOLCE2, ABCC4, AKAP9, HSF5, DAB2IP, STK40, SLC6A5, KLF12,
GLRX3, CPM, LINC00470, GRM5, ATP8A2, RSAD2, KLHL28, SGPP1, FLT3, WFDC1, LAMB4, RUNX1, ARHGAP15, SKIC2, LRRD1, CHODL, GLI3, ASIC2, MAGI2, BIRC5, KSR1, KCNK18, IMMT, SEPTIN9, RBM18,
PTPRD, KIF5A, CCDC93, SMYD3, ARSJ, SYCP2L, CD40LG, PIK3CA, CAPZA1, VTI1A, EBF2, SLCO3A1, SMYD5, LCP1, TTC7B, PHACTR2, FLRT2, EYS, PCSK2, SLC38A12, COL11A1, PPARGC1B, VAT1L, CDCA7L, TMEM9,
IPMK, EML6, KRIT1, TMEM43, RSU1, TTC12, MBOAT1, COL4A1, VWF, PBX1, AACS, ACAN, CELSR1, PLA2G4D, OXTR, CCDC148, ATXN2, CASP7, AKR1C3, PIGG, PRSS46P, BICC1, TMEM45A, STX7, ERC2,
ZNF385D, INSR, NELFE, ZNF563, PIGB, CTNND2, OR8D1, MTARC2, CAB39, ANKIB1, TTBK2, TCERG1L, GRID1, LOC100505478, SYNE1, AP3D1, TTC17, RFC5, ABCA12, MYO1H, CCNE1, ATXN10, COL5A1, CACNA2D2, RPL3L,
EHD4, CARD6, CDYL2, OR1Q1, DACH1, PDE4D, MCTP2, CEACAM3, ARL8A, DRC1, RGS12, ADAMTSL1, NCOA5, ARHGEF10L, GRM6, REPS1, PRDM14, SLC44A3, EFHD2, APP, PLB1, FMN2, MBD6, PPP2R2A, IQGAP2,
NECTIN2, ABCC1, SRL, TEX41, MTARC1, DHX37, NYAP2, GRIN3B, OAS2, SLC8A3, MTMR4, TENM2, GAD1, LAMC2, WWTR1, GABRB2, GCA, KCNH1, PERP, ERBB4, COL13A1, MED4, GRIP2, RAPGEF5, PRKCB,
NCR2, RPH3AL, SEC14L1, CDH20, MAML2, CPQ, PHF3, VWC2L, SLIT1, SGSM1, EPB41L4B, TGFBI, MELK, UNC13C, DGKB, CACNA1D, PAX5, GPR137C, SYT2, HS6ST3, ATP8B4, SLF2, LOXHD1, RERG, CHRNA7,
MICU3, ABTB2, MGAT5B, PTGES, AP2M1, DCLK1, DMD, MSH4, MAN1A1, ATXN3, SRGAP3, CLBA1, CAMKMT, FGF14, ARVCF, FBXL20, SIRPD, TATDN2, LINC02145, SLC25A27, POLR2L, VPS33B, ELF5, FRMD4A, GRM7,
PDLIM5, PHF21A, ZNF786, FNDC8, REPS2, NDUFA12, MC1R, PDZRN3, MAST4, GATAD1, NRG1, OSBPL10, MAP3K1, CPAMD8, PLD5, HGD, SEMA3A, EEFSEC, ZBTB16, FBL, ANKFY1, FDXR, VPS11, VPS4A, RPTOR,
PCCA, SULT6B1, CACNA1C, PDLIM1, FAM117B, DHRS1, CXADR, PRKN, SLC7A11, ADPGK, TLK1, TNIK, ATG7, THSD7A, ADAMTS18, PXDNL, BTRC, ASPN, MYOM3, LDLRAD3, PHF20L1, MYL7, LRP6, IGF2R, MDFIC,
APOLD1, RLF, NOTCH4, GRIN2D, CHN2, LARP7, ARHGEF10, ZNF462, SHISA9, EYA2, IL6R, APOL5, UTRN, GPR158, MGMT, MFAP5, GP5, PRRC2A, MAD1L1, PRUNE2, TMEM255A, CACNA2D1, FRY, BCL9, CLASP2,
SLC22A11, TEX29, BAG6, SLC22A4, GRAMD2B, PFKP, CDH4, TEAD1, PROS1, MUCL3, LCE2C, FSTL5, DNAH7, DNAH2, EIF3H, SLFNL1, VWA8, ECHDC3, CRYBG3, GLIS1, CRMP1, EXOC6B, P4HA1, SLC4A10, RAP1GAP2,
FMO3, SLC28A1, RALB, NRAP, PEX1, GREB1, LMNTD1, CALD1, PTPRB, PLCL2, CHIA, SNTG1, ODAD2, LRBA, HS3ST4, CUBN, ADCK1, AQP9, EFCAB10, RAB27A, ANKS1B, TRPM3, QRFPR, RNF216, CDCA8,
ADGRF5, P2RY6, COX18, OSBPL1A, LRRN2, FRMD4B, TAFA4, SLC40A1, DYNC1I2, DNAJB11, LDLRAD4, CREB5, LRRIQ3, STK31, TDRD6, LOC284395, RGL1, UBE4B, PDGFRL, PPFIBP2, OVOS2P, WNK1, SNTB1, ARNT2, PHF2,
RPS6KA2, PPP1R1C, KCNAB1, GRIK4, SNTG2, LOC100507205, GPR139, ZGRF1, SUSD5, UAP1L1, MYOM2, USP24, SYNE2, CFAP61, ASB1, LHFPL3, SMARCB1, MPP7, MCF2L2, GABRB3, KAT2B, ORC5, ARL10, KCNQ3, DCTN2,
ETV6, GJB6, TBC1D5, MED1, ECT2L, KLHL11, B3GNT2, DNER, KLF16, AXDND1, FGF1, SCAF4, ZNF415, TRHDE, MBL2, TBC1D8, SMAD9, PRTFDC1, ANGPT2, CDC25A, DNAH6, ADCY9, NTPCR, ARHGAP24, IGSF21,
BRD10, ATRNL1, PFKFB2, CAMK2D, EDIL3, MAPRE2, LINC00189, MLLT3, ACP6, JPH2, PLEKHB1, EBF1, FNTB, MINAR1, SLC52A3, ERGIC1, STXBP5L, FLACC1, THSD4, PRKAG2, TRPC1, CAP1, PDZD2, CELF4, TTLL11,
HSPH1, PPT1, MAP4, NLRC5, DENND3, ADGRL2, CPED1, NTNG2, DNAH8, PCAT4, UGP2, DOP1B, CDK12, ZBTB44, SLC12A8, SLC25A44, ZNF521, PTPRF, SH3PXD2A, BICD2, CXCR5, EFCAB8, ATP2C2, MOXD1, NSMCE2,
TSG1, GDAP1, SETD2, WSB1, SAMSN1, LRRC4C, SLC25A37, DNASE1L3, SLC27A2, SLCO1B7, RBM48, GATD1, MYO10, PRKCE, ABAT, ZHX3, SCD5, PCP4, ATG14, MAP3K20, POLR1A, IMPACT, ARHGEF18, RAD51, SMYD1,
CEP290, LILRA1, XKR4, KRT73, TMEM128, KSR2, TRIM62, MAST2, LINS1, RGS7, XPO7, DPYSL3, STRN4, ARHGEF3, PIK3CB, CEMIP2, MDN1, DAB1, GRIA4, MYH10, RELN, DOCK3, NELL2, TBX15, TMEM132D,
EEF2K, TENM4, PPP2R5C, SORCS1, ZFR, DOCK1, HEMK1, PBRM1, ST6GALNAC3, IFT88, ROR2, WASHC4, NEDD1, PRNP, TRIM25, LOC643542, EAF2, GRIA3, NPHS2, TRPV4, GALNTL5, SLC45A2, HIVEP2, ZNF292, ADCYAP1R1,
ABCB1, ZNF365, EOLA1, ELAVL4, DPP4, HTR7, MKRN2, TYMS, SLC25A13, PCSK9, PRR16, EYA1, DYRK1A, ZNF804B, ZYG11A, RREB1, ADH1C, KIF11, NLRP5, GRIP1, DYNC2H1, BTBD9, TTLL10, PALLD, ZNF618,
CDH6, ITPKB, TAP2, PSD3, CORO2B, MRAS, LOC100288798, LOC440600, FAM167A, CEP120, KCNK9, PKP4, HPS4, CNOT2, SLC22A10, SAMD4A, CEP152, LOC100533997, EXPH5, RASA1, MLYCD, KICS2, PID1, DDAH1, WDR18,
SLFN5, AGPAT4, NGF, JAG1, PARN, PLXNB1, CCDC13, SRBD1, MAP1A, TRAK1, RORA, OBSCN, NOD1, IRF2, MYO9B, BPIFB2, CHRNA10, SOCS6, RBMS3, HYDIN, GABRA5, CEP104, MON1B, TG, ATPAF1,
GPHN, TSNARE1, CELF6, SLC60A1, SDK2, PCNX2, VWC2, PALM2AKAP2, FAM133B, GATA5, MMP15, TGFBR3, SAFB2, UXS1, SLC35F3, HS6ST2, GPR55, CENPC, VPS54, ITK, MARK4, CENPP, GCNT2, NFATC1, E2F7,
NINJ2, TRAK2, CATSPERT, UPP2, ADAM32, GUCY1A2, STARD9, MORC1, ARHGEF26, PDGFC, ZNF236, LVRN, COL15A1, PRMT7, XPR1, SCMH1, DTNBP1, LOC100507195, SERPINI2, LTBP1, PPM1B, CHRM2, ANXA13, FAM13A, EPHA5,
PDCD6, RPLP2, TRAPPC13, PRDM2, DNAH5, LOC284632, IARS1, SYNDIG1, COPS7B, UNC5B, COL25A1, SORBS1, ZNF460, SLCO1B3, ASTN1, POU6F2, TOX, NTRK3, COL26A1, LOC100287477, AQP7, POU5F1, EPHB2, FOCAD, ADNP,
SVIL, DMXL2, GTF3C5, GUCY1B1, ITPRID1, AGAP1, CFB, RPA1, RPL27A, ARRB1, TMEM40, C8B, PTPRG, GRHL2, TAS2R38, MYRF, CNNM2, TSBP1, CDKN2B-AS1, NKAIN3, PRDM16, DPYD, MAGI1, TIAM1, ITIH3,
TRIM26, HLA-DRA, CNTN5, CRHR1, NALF1, APOE, ELMO1, SLC24A3, HDAC9, MDGA2, PTPRT, CYP19A1, TCF4, RIT2, GFRA1, EGFLAM, NT5C2, MIR137HG, FAM171A1, HLA-DQA1, CTIF, MRPL24, NCKAP5, NOL4, CEP112,
LRRK2, DPP10, TMEM131L, LRP1, JAKMIP2, HBB, NOX4, ATXN1, CCDC68, NXPH1, ZMIZ1, GALNT14
